PMC2615236__F1
Homo sapiens, Harmonizome dataset PFOCR Pathway Figure Associations 2024

Regulation of IGF-I Function by Proinflammatory Cytokines: At the Interface of Immunology and Endocrinology (Pathway Figure Optical Character Recognition, )

Study: PMC2615236
Link: https://pfocr.wikipathways.org/figures/PMC2615236__F1.html
Set type: pathway
Association: protein-pathway associations extracted from figures in published literature
Measurement: association by literature curation

Genes (12):
AKT1, AKT2, AKT3, BAD, CTNNB1, EIF4E, GRB2, IGF1R, MTOR, PDK1, PI3, TSC2
